Organism: Homo sapiens
Source: DisGeNET, all sources
Class: Disease or Syndrome

Score 0.3 or more (5):
- PTEN (phosphatase and tensin homolog)
- CDKN1C (cyclin dependent kinase inhibitor 1C)
- CSRP1 (cysteine and glycine rich protein 1)
- DDX1 (DEAD-box helicase 1)
- CELSR2 (cadherin EGF LAG seven-pass G-type receptor 2)

Score below 0.1, mostly text-mined (27):
- MLH1 (mutL homolog 1)
- ARID1A (AT-rich interaction domain 1A)
- CTNNB1 (catenin beta 1)
- KRAS (KRas proto-oncogene, GTPase)
- TP53 (tumor protein p53)
- APC (APC regulator of Wnt signaling pathway)
- BCL2 (BCL2 apoptosis regulator)
- CTNND1 (catenin delta 1)
- GLI1 (GLI family zinc finger 1)
- GNRHR (gonadotropin releasing hormone receptor)
- HRAS (HRas proto-oncogene, GTPase)
- KISS1 (KiSS-1 metastasis suppressor)
- RPSA (ribosomal protein SA)
- LGALS1 (galectin 1)
- SMAD4 (SMAD family member 4)
- MME (membrane metalloendopeptidase)
- MMP9 (matrix metallopeptidase 9)
- MSH2 (mutS homolog 2)
- PCNA (proliferating cell nuclear antigen)
- PGR (progesterone receptor)
- PKM (pyruvate kinase M1/2)
- RBL2 (RB transcriptional corepressor like 2)
- RBP1 (retinol binding protein 1)
- NDC80 (NDC80 kinetochore complex component)
- NOP53 (NOP53 ribosome biogenesis factor)
- KISS1R (KISS1 receptor)
- MIR1202 (microRNA 1202)

Disease: Atypical Endometrial Hyperplasia
UMLS: C0349579
